cell projection morphogenesis
Homo sapiens, miEAA, miRPathDB GO Biological process mature

microRNAs (36):
- hsa-miR-1-3p
- hsa-miR-1-5p
- hsa-miR-124-3p
- hsa-miR-126-3p
- hsa-miR-135a-5p
- hsa-miR-146a-5p
- hsa-miR-17-5p
- hsa-miR-199a-5p
- hsa-miR-19a-3p
- hsa-miR-200a-3p
- hsa-miR-200b-3p
- hsa-miR-200c-3p
- hsa-miR-203a-3p
- hsa-miR-205-5p
- hsa-miR-206
- hsa-miR-21-5p
- hsa-miR-214-3p
- hsa-miR-218-5p
- hsa-miR-22-3p
- hsa-miR-222-3p
- hsa-miR-223-3p
- hsa-miR-29a-3p
- hsa-miR-33b-5p
- hsa-miR-34a-5p
- hsa-miR-376c-3p
- hsa-miR-429
- hsa-miR-448
- hsa-miR-451a
- hsa-miR-487a-3p
- hsa-miR-519a-3p
- hsa-miR-519c-3p
- hsa-miR-6132
- hsa-miR-663a
- hsa-miR-6836-5p
- hsa-miR-9-3p
- hsa-miR-9-5p
